Organism: Xenopus laevis
Source: Alliance of Genome Resources disease annotations
Evidence codes: IEA electronic annotation

Associated genes (2):
- pros1.L (protein S L homeolog): implicated via orthology, IEA based on PROS1 (Hsa)
- pros1.S (protein S S homeolog): implicated via orthology, IEA based on PROS1 (Hsa)

Disease: autosomal dominant thrombophilia due to protein S deficiency
A protein S deficiency characterized by reduced serum protein S levels and recurrent venous thrombosis that has material basis in heterozygous mutation in the PROS1 gene on chromosome 3q11.1.
Identifier: DOID:0111900
Synonyms: hereditary thrombophilia due to protein S deficiency, autosomal dominant; THPH5
Parent terms: is a autosomal dominant disease; is a protein S deficiency
